# CHROMOSOME 2p16.3 DELETION SYNDROME

Organism: Homo sapiens
Source: Rat Genome Database disease ontology annotations
Evidence codes: IAGP association of genotype and phenotype

Genes annotated directly (1):
- NRXN1 (neurexin 1): IAGP from ClinVar PMID:16199547; IAGP from ClinVar PMID:17034946; IAGP from ClinVar PMID:21288692; 3 more

Identifier: DOID:9001388
Parent terms: is a chromosomal deletion syndrome
